# Nod Like Receptor NLR Signaling Pathway WP288

Organism: Homo sapiens
Source: Enrichr library WikiPathway 2023 Human
Set type: genes taking part in a curated pathway
Resource: https://www.wikipathways.org/

Genes (9):
- CD40 (CD40 molecule)
- CHUK (component of inhibitor of nuclear factor kappa B kinase complex)
- EPHB2 (EPH receptor B2)
- ERBIN (erbb2 interacting protein)
- IKBKB (inhibitor of nuclear factor kappa B kinase subunit beta)
- IKBKG (inhibitor of nuclear factor kappa B kinase regulatory subunit gamma)
- MAP3K7 (mitogen-activated protein kinase kinase kinase 7)
- MAPK8 (mitogen-activated protein kinase 8)
- RELA (RELA proto-oncogene, NF-kB subunit)
